Relations of Homo sapiens SPATA6L in curated interaction databases, through Pathway Commons

SPATA6L interacts with CFTR (IntAct) [PMID 35156780]; GOLGA3 (IntAct/BioGRID) [PMID 26186194, 28514442]; KIF4A (IntAct/BioGRID) [PMID 26186194, 28514442]; TP53 (BioGRID) [PMID 32807901]; ZBTB1 (IntAct/BioGRID) [PMID 26186194, 28514442].